Relations of Homo sapiens COL15A1 in curated interaction databases, through Pathway Commons

COL15A1 interacts with ELAVL1 (BioGRID) [PMID 19322201]; GRSF1 (BioGRID) [PMID 32877691]; NR2F1 (BIND) [PMID 15604093]; NR2F6 (BIND) [PMID 15604093]; PINK1 (IntAct/BioGRID) [PMID 32707033]; PRKN (BioGRID) [PMID 35256949]; TFAP2A (IntAct) [PMID 24835590]; TFAP2C (IntAct) [PMID 24835590]; TGOLN2 (BioGRID) [PMID 35696571]; VIRMA (BioGRID) [PMID 29507755].